microRNA set: chr1 71291481 71292394
Species: Gallus gallus
Database: miEAA, miRBase Cluster precursor

microRNAs (2):
gga-let-7b, gga-let-7a-3
